Organism: Homo sapiens
Source: ChEA3 tissue library, upper GI
Content: genes co-expressed with the factor in samples of this tissue

Co-expressed genes (300):
HEATR4 HORMAD2 RP11-505K1.1 RP11-267M23.7 KATNBL1P2 AC009313.2 UCMA PYY DRD4 AC009120.3 SLC22A8 UBE2FP3 CTD-2562G15.2 TSLP ARSL ANXA2R PDE6G TRIM26BP NPPA SNAPC3 NUDT22 RPS10 C15orf61 SENP8 RPL13AP5
RP1-283E3.4 TUSC1 CA3 AC007325.2 NETO1 FAM167B TMEM62 RP11-460I13.6 NAA60 OGFOD3 NUBP2 QRICH2 CH17-13I23.3 MRPL55 RHBDL2 RPL24P7 KAAG1 RP11-266K4.1 CTD-3088G3.8 RP11-159D12.5 AC093642.5 RP11-680E19.1 STRIP1 KCNH8 C3orf86P
ZNF547 ZNF761 AC090958.5 CYP2U1 PTENP1 RP11-289K10.1 CADM3 RP11-382B18.5 TRIOBP RP11-949J7.8 CALM1P1 SMIM24 ANGPT2 PPP1R35 PMS2P5 SLX1B ERCC8 LMNTD2 NT5DC1 PDE4DIPP4 COX20 RP11-697N18.3 OR2A4 CSNK1A1L RP11-43F13.1
CDH9 GOLGA8M HSFY2 ZNF80 RP11-574E24.3 H3P4 TAT RP11-111F5.5 SMIM26 RP11-104G3.7 RP11-343C2.7 GS1-259H13.13 OAS1 AP003419.11 MMP25 CCDC197 ABCB1 RP11-1305N21.3 MYH6 SRA1 FBXW8 RXYLT1 AK1 RP11-211N8.3 SASH3
CHMP4A GPR146 GFOD3P HMGB1P28 RAB1B RP11-346J10.2 RP11-303G3.6 MITD1 RCN1P2 ANKRD18CP TMED6 RP13-210D15.9 MIPEPP3 ENPP7P4 ST3GAL1P1 CSPG4P13 RP11-81A22.5 RP11-403I13.4 SIGLEC22P AC114737.3 RBMY2CP RBMY2DP PPP1R2P1 CTD-2285G11.1 TUBA8
RP11-741G21.1 SYNJ2BP RP11-119D9.4 ANTXRL RP11-1036E20.7 CYP4A26P RP11-23J9.6 TRGV2 FTCDNL1 RBMY2BP RP11-231I13.2 AC003958.1 KRT41P OR7E28P RP11-15B24.3 AC018804.6 OR8T1P RP11-84A14.6 RP11-403I13.9 MT1DP TNNI3 TRBV27 LRRC75A RP11-96A1.4 TRGV3
REG3G RP11-193F5.4 AC131097.4 WHR1B AP005242.1 PARP4P3 RP11-645C24.4 RP11-58C22.1 RP11-1221G12.2 AC007272.3 USP36 ACOT6 RP11-132M7.2 HHATL AC004381.8 AQP2 AL450992.6 PPP1R2 AC010642.2 IFITM4P DPPA2P4 NBPF5P RP11-369J21.13 RP11-141C7.5 SAA4
TSTD3P CLDN34 RP11-848G14.2 BMS1P2 PFN1P10 RP11-69H7.2 GPR79P TSSK2 AC144568.4 RP3-511B24.5 ANTXRLP1 SAA2-SAA4 OR5BT1P RP11-392E22.5 OOSP1 RPL29P23 LDC1P PGAP4 PDZK1P1 C5orf67 MS4A15 TMSB4XP6 EEF1D OR52V1P XXBAC-BPG32J3.20
OR6E1P OR5BK1P PGBD4P3 CH17-478G19.2 AC096579.13 TRGV1 BAHCC1 UBE2Q2P11 RP11-402G3.5 RP11-12A20.11 DEFB109B IMPA1P1 TUBA3E RP11-157L3.6 IGKJ2 CTD-2547E10.6 BMS1P7 GRIFIN RP11-702H23.2 AC055876.1 RP11-119F19.4 RPL21P47 AC007389.1 AC098826.5 MT1CP
CAPN3 RP11-690I21.3 HMGN2P27 FRG2KP RP11-403P17.5 MAGEB17 RP11-885B4.2 RP11-404P21.9 BP-2171C21.2 RBMY2AP PKD1L3 AP002884.2 OR1H1P NUS1P2 ANKRD20A17P RP11-506K19.1 FAM25BP DRC11L SNX18P26 RP11-192N10.2 RPL23AP1 RP1-172N19.1 IGKJ1 MYBPC1 RP11-343C2.9
RP11-55J15.2 TSSK1B NIPA2P1 AKR1C8 MED28P7 NBPF7P CYP4F25P AGAP13P RP11-495P10.10 RP11-73B2.6 RP11-274B21.13 AKR1B1P7 RAB40AL LGI2 RP4-614O4.11 OR6F1 AC073464.7 GKN3P RP13-228J13.10 BMS1P21 NUP210P3 AMD1P4 KRTAP5-2 SFTA3 GEMIN7
IGHGP CYP2G1P RP11-65N13.6 RP11-351O1.3 RPL23AP51 SPDYE18 PCBP2P1 AC027682.1 OR5BA1P KRT37 AF001550.9 RNF2P1 RNY4P13 ZP3RP RP11-262H14.11 HCG22 SLC6A21P CATSPERZ FAM187B2P RP11-613H2.1 LY6L CEACAM20 RP11-475I24.9 ENPP7P3 RP11-236F9.2

Transcription factor: THAP3 (THAP domain containing 3)
